Kinase: PRKACA (protein kinase cAMP-activated catalytic subunit alpha)
Species: Homo sapiens
Database: KEA3, Cheng.PPI library
Content: binding partners compiled by Cheng and colleagues

Interacting proteins (174):
AANAT, ABCA1, ACLY, ADCY5, ADD1, ADD2, AKAP14, AKAP8L, AKIP1, APOBEC3G, ASIC1, ASIC3, ATF1, ATP2B1, AURKA, BAD, BCL2, BRAF, BTRC, CACNA1C, CACNB2, CACNG2, CAD, CAMKK2, CCDC88A,
CCND1, CDK16, CETN1, CFL1, CFTR, CIITA, CLDN3, CLTC, CREB1, CREM, CUL3, CUL5, DNAJC5, DSP, EEF2K, EGFR, ESR1, ETV1, FOS, FXYD1, GABRB3, GABRR1, GAD1, GAD2, GFAP,
GJA5, GJB1, GMFB, GNA13, GNMT, GP1BB, GPKOW, GRIA1, GRIA4, GRK2, GSK3A, GSK3B, GUSB, GYS1, HAND1, HAND2, HDAC1, HDAC8, HMGCR, HMGN1, HMGN2, HNRNPD, HSPD1, IFNAR1, IQGAP1,
IRF2, ITCH, ITGA4, ITPKA, ITPKB, ITPR1, ITPR2, KCNH2, KCNJ12, KCNQ1, KLF1, LCK, LCP1, LIMK1, LIPE, LRP1, MAP2, MAP3K3, MBP, MC4R, MEF2D, MEP1B, MGMT, MIP, NDRG1,
NFKB1, NHERF2, NIN, NOLC1, NOS1, NR3C1, NUP85, PDC, PDE3B, PDE4B, PDE4D, PDPK1, PFKFB2, PHKA1, PHOX2A, PKIA, PKIG, PLIN1, PLN, POU2F1, PPP1R17, PPP1R1B, PPP1R8, PPP1R9B, PRKAR1A,
PSEN1, PTBP1, PTPN12, PTPN13, PTPN7, PTPRR, RAF1, RANBP9, RAP1A, RAP1B, RAP1GAP, RASGRF1, RASGRP3, RELA, RFXAP, RGS10, RGS13, RGS14, RHOA, RRAD, RSBN1, RYR1, RYR2, SALL1, SCN9A,
SI, SIK3, SLC2A2, SLC4A4, SNAP25, SNAPIN, SPTBN1, SRC, STMN1, STMN2, SYN1, SYN2, TCF3, TH, THOP1, TNP1, TNP2, TPH1, TRIP10, USP49, VASP, VIM, VTN, WT1
